GO term: protein monoubiquitination
Species: Drosophila melanogaster
Database: Gene Ontology annotations
Description: Addition of a single ubiquitin group to a protein.
Identifier: GO:0006513
Synonyms: protein monoubiquitinylation; protein monoubiquitylation
Parent terms: is a protein ubiquitination
Aspect: biological process
Evidence codes: IBA biological aspect of ancestor; IDA direct assay; IMP mutant phenotype; ISS sequence or structural similarity

Genes annotated directly (10):
- ari-1 (ariadne 1): involved in, IDA PMID:29689197
- Bre1 (Bre1): involved in, IMP PMID:15691768
- Cbl (Cbl proto-oncogene): involved in, IMP PMID:28993397
- CG10254 (uncharacterized protein): involved in, ISS
- CG7220 (uncharacterized protein): involved in, ISS
- Fancl (fancl): involved in, IMP PMID:16860002; IBA
- l(3)73Ah (lethal (3) 73Ah): involved in, IMP PMID:41790891
- park (parkin): involved in, IDA PMID:29689197; IMP PMID:32047033
- Pex2 (Peroxin 2): involved in, ISS
- Topors (Topoisomerase I-interacting protein): involved in, IBA
